# Finding of body mass index

Organism: Homo sapiens
Source: DisGeNET, all sources
Class: Finding

Score 0.1 to 0.3 (88):
- ADCY3 (adenylate cyclase 3)
- ADCY9 (adenylate cyclase 9)
- ALDH2 (aldehyde dehydrogenase 2 family member)
- ATP2A1 (ATPase sarcoplasmic/endoplasmic reticulum Ca2+ transporting 1)
- BDNF (brain derived neurotrophic factor)
- CAST (calpastatin)
- CCK (cholecystokinin)
- CD19 (CD19 molecule)
- COMT (catechol-O-methyltransferase)
- DGKG (diacylglycerol kinase gamma)
- DNMT3A (DNA methyltransferase 3 alpha)
- ETV5 (ETS variant transcription factor 5)
- GCKR (glucokinase regulator)
- GIPR (gastric inhibitory polypeptide receptor)
- HIP1 (huntingtin interacting protein 1)
- ITIH4 (inter-alpha-trypsin inhibitor heavy chain 4)
- KCNQ1 (potassium voltage-gated channel subfamily Q member 1)
- MC4R (melanocortin 4 receptor)
- MFAP3 (microfibril associated protein 3)
- NTRK2 (neurotrophic receptor tyrosine kinase 2)
- PEPD (peptidase D)
- PPARG (peroxisome proliferator activated receptor gamma)
- PRKD1 (protein kinase D1)
- MAP2K5 (mitogen-activated protein kinase kinase 5)
- SREBF2 (sterol regulatory element binding transcription factor 2)
- SYN2 (synapsin II)
- TAF11 (TATA-box binding protein associated factor 11)
- TFAP2B (transcription factor AP-2 beta)
- TUFM (Tu translation elongation factor, mitochondrial)
- DNAH11 (dynein axonemal heavy chain 11)
- NRXN3 (neurexin 3)
- AKAP6 (A-kinase anchoring protein 6)
- MDC1 (mediator of DNA damage checkpoint 1)
- CERT1 (ceramide transporter 1)
- FAM13A (family with sequence similarity 13 member A)
- TOMM40 (translocase of outer mitochondrial membrane 40)
- STON1 (stonin 1)
- NUDT3 (nudix hydrolase 3)
- COBLL1 (cordon-bleu WH2 repeat protein like 1)
- NT5C2 (5'-nucleotidase, cytosolic II)
- EFR3B (EFR3 homolog B)
- ZC3H4 (zinc finger CCCH-type containing 4)
- SULF1 (sulfatase 1)
- ANKS1A (ankyrin repeat and sterile alpha motif domain containing 1A)
- FLRT1 (fibronectin leucine rich transmembrane protein 1)
- MTCH2 (mitochondrial carrier 2)
- SH2B1 (SH2B adaptor protein 1)
- KCNH5 (potassium voltage-gated channel subfamily H member 5)
- MACROD1 (mono-ADP ribosylhydrolase 1)
- TNNI3K (TNNI3 interacting kinase)
- QPCTL (glutaminyl-peptide cyclotransferase like)
- BLTP3A (bridge-like lipid transfer protein family member 3A)
- CDKAL1 (CDKAL1 threonylcarbamoyladenosine tRNA methylthiotransferase)
- PDGFC (platelet derived growth factor C)
- CTNNBL1 (catenin beta like 1)
- SLC39A8 (solute carrier family 39 member 8)
- STK33 (serine/threonine kinase 33)
- AHNAK (AHNAK nucleoprotein)
- FTO (FTO alpha-ketoglutarate dependent dioxygenase)
- RABEP2 (rabaptin, RAB GTPase binding effector protein 2)
- CCDC92 (coiled-coil domain containing 92)
- OR5V1 (olfactory receptor family 5 subfamily V member 1)
- OR12D3 (olfactory receptor family 12 subfamily D member 3)
- ROPN1L (rhophilin associated tail protein 1 like)
- AKAP19 (A-kinase anchoring protein 19)
- ZNF512 (zinc finger protein 512)
- RSPO3 (R-spondin 3)
- SEC16B (SEC16 homolog B, endoplasmic reticulum export factor)
- OSBPL11 (oxysterol binding protein like 11)
- LRGUK (leucine rich repeats and guanylate kinase domain containing)
- LINGO2 (leucine rich repeat and Ig domain containing 2)
- FREM1 (FRAS1 related extracellular matrix 1)
- MTIF3 (mitochondrial translational initiation factor 3)
- CADM2 (cell adhesion molecule 2)
- COL24A1 (collagen type XXIV alpha 1 chain)
- COL6A5 (collagen type VI alpha 5 chain)
- STON1-GTF2A1L (STON1-GTF2A1L readthrough)
- LINC01122 (long independently transcribed non-coding RNA 1122)
- EIF2AK4 (eukaryotic translation initiation factor 2 alpha kinase 4)
- BDNF-AS (BDNF antisense RNA)
- MIR9-2HG (MIR9-2 host gene)
- FPGT-TNNI3K (FPGT-TNNI3K readthrough)
- RPS10-NUDT3 (RPS10-NUDT3 readthrough)
- LINC02240 (long independently transcribed non-coding RNA 2240)
- LYPLAL1-AS1 (LYPLAL1 antisense RNA 1)
- PAUPAR (PAX6 upstream antisense RNA)
- LINC01739 (long independently transcribed non-coding RNA 1739)
- CRYZL2P-SEC16B (CRYZL2P-SEC16B readthrough)

UMLS: C0578022
